# Pituitary carcinoma

Organism: Homo sapiens
Source: Enrichr library DisGeNET
Set type: genes associated with a disease
Resource: https://www.disgenet.org

Genes (25):
AGTR1 ASCL1 BRD2 CDK2 CDK4 CDKN1B CIB1 DRD2 EGFR ERBB2 GH1 GUK1 HGS IGF1 MGMT MIR122 MIR17 MSH6 NME1 POMC PRL PTEN TIMP2 TLE4 TP53
